Cell type: Pan fibroblast, Undefined
Species: Mus musculus
Database: CellMarker 2.0
Papers: Activin-mediated alterations of the fibroblast transcriptome and matrisome control the biomechanical properties of skin wounds. Nature communications 2020 (PMID 32451392) | The Three Rs of Single-Cell RNA Sequencing: Reuse, Refine, and Resource. The Journal of investigative dermatology 2021 (PMID 34167721)
Tissue: Undefined
Condition: normal

Marker genes (4):
- Col1a1 (collagen, type I, alpha 1): review (PMID 34167721)
- Twist2 (twist basic helix-loop-helix transcription factor 2): review (PMID 34167721)
- Pdgfra (platelet derived growth factor receptor, alpha polypeptide): review (PMID 34167721)
- PDGFRɑ: experiment (PMID 32451392)
